Inhibition of the proteolytic activity of APC/C required for the onset of anaphase by mitotic spindle checkpoint components
Homo sapiens, Harmonizome dataset Reactome Pathways

Link: http://www.reactome.org/PathwayBrowser/#/R-HSA-141405
Set type: pathway
Association: protein-pathway associations from curated pathways
Measurement: association by literature curation

Genes (18):
- ANAPC1 (anaphase promoting complex subunit 1)
- ANAPC10 (anaphase promoting complex subunit 10)
- ANAPC11 (anaphase promoting complex subunit 11)
- ANAPC2 (anaphase promoting complex subunit 2)
- ANAPC4 (anaphase promoting complex subunit 4)
- ANAPC5 (anaphase promoting complex subunit 5)
- ANAPC7 (anaphase promoting complex subunit 7)
- BUB1B (BUB1 mitotic checkpoint serine/threonine kinase B)
- BUB3 (BUB3 mitotic checkpoint protein)
- CDC16 (cell division cycle 16)
- CDC20 (cell division cycle 20)
- CDC23 (cell division cycle 23)
- CDC26 (cell division cycle 26)
- CDC27 (cell division cycle 27)
- MAD2L1 (mitotic arrest deficient 2 like 1)
- UBE2C (ubiquitin conjugating enzyme E2 C)
- UBE2D1 (ubiquitin conjugating enzyme E2 D1)
- UBE2E1 (ubiquitin conjugating enzyme E2 E1)
